Organism: Homo sapiens
Source: Rat Genome Database disease ontology annotations
Evidence codes: EXP inferred from experiment; IAGP association of genotype and phenotype

Genes annotated directly (3):
- PLA2G6 (phospholipase A2 group VI): IAGP PMID:19087156
- SCN2A (sodium voltage-gated channel alpha subunit 2): IAGP from ClinVar PMID:25741868
- ATP1A3 (ATPase Na+/K+ transporting subunit alpha 3): EXP from CTD PMID:15260953; IAGP from ClinVar; IAGP from OMIM; 31 more

Disease: dystonia 12
A dystonia that is characterized by asymmetric dystonia and parkinsonism with abrupt onset in young adulthood that has material basis in autosomal dominant inheritance of heterozygous mutation in the gene encoding the alpha-3 subunit of the N,K-ATPase (ATP1A3) on chromosome 19q13.
Identifier: DOID:0090056
Synonyms: DYT12; rapid-onset dystonia-parkinsonism; RDP; TASK-SPECIFIC MOVEMENT DISORDER
Parent terms: is a autosomal dominant disease; is a dystonia
